Organism: Homo sapiens
Source: ChEA3 tissue library, osteoblast
Content: genes co-expressed with the factor in samples of this tissue

Co-expressed genes (300):
HOXA3, HOXA4, HOXA6, HOXC4, TBX15, HOXC10, ADAMTS16, HOXC6, HOXC5, PPFIA4, HOXA2, FST, CCN5, CCL28, SKAP2, HOXA9, OSBPL3, HK2, SRGAP1, ISLR2, HOXC9, FRMPD4, PDK1, TIMP3, BNIP3L,
RP11-834C11.12, SLC2A3, VWA1, F8, DEPP1, GFRA1, DLX3, SLC2A5, ALKBH5, DOK1, GPER1, PPP1R3E, STK4, ICAM2, HOXA1, HOXD8, ZNF395, KCNC4, SYT7, BNIP3, PPP1R3G, NRXN2, HOXA7, ECM1, CFAP96,
EGLN1, FGFR1, SEMA3C, KCNA7, GPR146, ESYT3, PLOD2, RP11-491H9.4, IPMK, ALK, HTR6, IGFBP3, ZBTB8OSP1, MXI1, NECTIN4, BHLHE40, CD68, JADE1, GBE1, PKP3, SPAG4, ATP1A3, RERGL, KDM3A, RASA2,
PFKFB4, GYS1, RP11-1G11.2, MYO18A, ENO2, FBLN7, CASKIN1, APH1B, MTND1P34, ANKRD37, SLC38A5, CDON, FIBCD1, LBP, ERO1A, ADGRL4, MMP19, KCTD11, ZBTB38, PLAT, AC005189.6, CDA, CCNG2, ZMYND8, POFUT4,
GPI, PFKL, STAC, S100B, SRPK3, ANPEP, KISS1R, HCG4, HSD3B7, IL13RA2, ESR2, RP11-474D14.2, KRT18P56, FAM13A, PPP1R3B, CABIN1, SH3TC1, SFRP4, ACOT11, PCOLCE2, PRKY, VEGFA, DLX4, CA12, ADPRHL1,
TPD52, C2orf72, ATG9B, F3, HMOX1, CREG2, SLC6A4, WFIKKN1, RIMKLA, NDRG1, TEK, HLA-J, CTB-60B18.17, OFD1P5Y, MNMIP1, PTPRH, ECEL1, LXN, RP1-229K20.5, NMNAT2, CASP8, PTPN22, PPL, ZC3H6, PLA2G2A,
AGPAT4, STK35, NTS, NTF4, SIM2, SYNPO, RP11-441M10.1, SYN3, RAB40A, CAMKK1, KDM4C, TREM1, MYPN, ALDOC, B3GNT4, VKORC1, CA9, LGALS8, ISM2, GOLM1, SPINT4, FBXL2, LHB, MTND2P19, HLA-DPA1,
RP11-432I13.6, ELFN2, DDX41, APLN, HILPDA, TCAF2, SPEF2, EEF1A2, DLK1, ATP2A3, IGLON5, CH17-13I23.2, ASCL2, SLAMF9, PODXL, ZP1, CCDC68, DHRS9, HOXD3, HOXC8, RP11-697H9.5, PFKFB3, ENOSF1, RNF185, RET,
HLA-G, LCE3D, ADTRP, NT5E, ABCA13, FAM43B, ADSS1, FGF2, GPR157, SLC16A1, EIF4EP4, CTB-60B18.15, SRD5A3, CTAGE6, OR1J4, CTB-60B18.22, KRT33B, FGL2, COMP, POLM, SLC6A6, CTB-60B18.6, IL33, IGSF9B, PDE4C,
CFI, RP11-304F15.5, LINC03040, ADRA2B, PIEZO1, SLC27A1, SOST, ALG1L2, MUC13, LRRC10B, PARP3, LFNG, MCF2L, WDFY2, SLCO4A1, CDK19, IFNE, CTB-60B18.10, PYGM, HLA-DQB1, ADAM1A, PTTG1IP, PGK1, CTD-2194F4.2, LA16C-60H5.7,
P4HA1, C14orf132, UBA6, TRAM2, DOK3, RP11-155G14.5, TG, MMP10, CHMP1B2P, GFRA2, CGB3, OR1Q1, HERC4, ISLR, RTKN2, ATP5PBP1, FGF11, CMYA5, ERGIC1, RPL17P50, PNMA2, ABCA7, OR1J2, ALOX15B, MYOM3,
MORF4L1P7, CYCSP2, BICDL2, SLC2A13, CFAP20DC, TPBGL, COXFA4L2, SDAD1P4, ELL2, DDIT4, ACSS3, AKR7A2P1, KDM4B, BAIAP2L1, TBC1D2, SLC5A3, PPP1R16A, LLPHP1, RP11-686N4.1, TSPY2, BARX1, AC008694.3, RBPJ, FER1L4, TESPA1

Transcription factor: HOXA5 (homeobox A5)
